Organism: Homo sapiens
Source: miEAA, NPInter mature

microRNAs (3):
hsa-miR-375-3p, hsa-miR-543, hsa-miR-129-5p

microRNA set: EIF4A2P2
